Organism: Mus musculus
Source: Mouse Genome Informatics, Mammalian Phenotype annotations of single-gene genotypes

Genes whose perturbation gives this phenotype (85):
- Fbf1 (Fas binding factor 1): Fbf1<tm1a(EUCOMM)Wtsi>/Fbf1<tm1a(EUCOMM)Wtsi>
- Tex261 (testis expressed gene 261): Tex261<tm1b(EUCOMM)Wtsi>/Tex261<tm1b(EUCOMM)Wtsi>
- Mtor (mechanistic target of rapamycin kinase): Mtor<tm1a(EUCOMM)Wtsi>/Mtor<+>
- Tbc1d10a (TBC1 domain family, member 10a): Tbc1d10a<tm2a(EUCOMM)Wtsi>/Tbc1d10a<tm2a(EUCOMM)Wtsi> PMID:24652767
- Mttp (microsomal triglyceride transfer protein): Mttp<tm1Sgy>/Mttp<+> PMID:9671739
- Lpin1 (lipin 1): Lpin1<fld>/Lpin1<fld> PMID:10884287
- Pon2 (paraoxonase 2): Pon2<Gt(XE661)Byg>/Pon2<Gt(XE661)Byg> PMID:16891303
- Prkab1 (protein kinase, AMP-activated, beta 1 non-catalytic subunit): Prkab1<tm1b(KOMP)Wtsi>/Prkab1<tm1b(KOMP)Wtsi>
- Wdtc1 (WD and tetratricopeptide repeats 1): Wdtc1<tm1a(KOMP)Wtsi>/Wdtc1<tm1a(KOMP)Wtsi>
- Ube3b (ubiquitin protein ligase E3B): Ube3b<Gt(RRJ142)Byg>/Ube3b<Gt(RRJ142)Byg> PMID:23200864
- Apob (apolipoprotein B): Apob<tm1Sgy>/Apob<tm1Sgy> PMID:8692825; Apob<tm5Sgy>/Apob<tm5Sgy> PMID:9852051; Apob<tm1.1Zc>/Apob<tm1.1Zc> PMID:10893242; 4 more
- Hells (helicase, lymphoid specific): Hells<tm1a(EUCOMM)Wtsi>/Hells<tm1a(EUCOMM)Wtsi>
- Agtr2 (angiotensin II receptor, type 2): Agtr2<tm1a(EUCOMM)Wtsi>/Agtr2<tm1a(EUCOMM)Wtsi>
- Slc16a2 (solute carrier family 16 (monocarboxylic acid transporters), member 2): Slc16a2<tm1a(KOMP)Wtsi>/Y; Slc16a2<tm1a(KOMP)Wtsi>/Slc16a2<tm1a(KOMP)Wtsi>
- Lncenc1 (long non-coding RNA, embryonic stem cells expressed 1): Lncenc1<em1Smoc>/Lncenc1<em1Smoc> PMID:33059001
- Aldh2 (aldehyde dehydrogenase 2, mitochondrial): Aldh2<tm1a(EUCOMM)Wtsi>/Aldh2<tm1a(EUCOMM)Wtsi>
- Nsun2 (NOL1/NOP2/Sun domain family member 2): Nsun2<tm1a(EUCOMM)Wtsi>/Nsun2<tm1a(EUCOMM)Wtsi> PMID:24652767
- Fhip2b (FHF complex subunit HOOK interacting protein 2B): Fhip2b<em1Wwan>/Fhip2b<em1Wwan> PMID:32289885
- Sec24a (SEC24 homolog A, COPII coat complex component): Sec24a<tm1a(KOMP)Wtsi>/Sec24a<tm1a(KOMP)Wtsi>; Sec24a<tm1a(KOMP)Wtsi>/Sec24a<tm1a(KOMP)Wtsi> PMID:24652767
- Eif4e3 (eukaryotic translation initiation factor 4E member 3): Eif4e3<tm1a(KOMP)Wtsi>/Eif4e3<tm1a(KOMP)Wtsi>
- Apoe (apolipoprotein E): Apoe<tm2(APOE*3)Mae>/Apoe<tm2(APOE*3)Mae> PMID:9218423
- Pla2g12b (phospholipase A2, group XIIB): Pla2g12b<mpc96H>/Pla2g12b<mpc96H> PMID:27534441
- Mogat2 (monoacylglycerol O-acyltransferase 2): Mogat2<tm1Far>/Mogat2<tm1Far> PMID:19287392
- Slc29a3 (solute carrier family 29 (nucleoside transporters), member 3): Slc29a3<em1(IMPC)Wtsi>/Slc29a3<em1(IMPC)Wtsi>
- Ilrun (inflammation and lipid regulator with UBA-like and NBR1-like domains): Ilrun<tm1a(KOMP)Wtsi>/Ilrun<tm1a(KOMP)Wtsi> PMID:32912065
- Mta3 (metastasis associated 3): Mta3<tm3a(KOMP)Wtsi>/Mta3<tm3a(KOMP)Wtsi>
- Wdr47 (WD repeat domain 47): Wdr47<tm1a(EUCOMM)Wtsi>/Wdr47<tm1a(EUCOMM)Wtsi>
- Ostm1 (osteopetrosis associated transmembrane protein 1): Ostm1<om>/Ostm1<om> PMID:23160729
- Apoc3 (apolipoprotein C-III): Apoc3<tm1Unc>/Apoc3<tm1Unc> PMID:8089130; Apoc3<tm1Unc>/Apoc3<+> PMID:8089130
- Tmem41b (transmembrane protein 41B): Tmem41b<em1Cya>/Tmem41b<+> PMID:34871328
- Tm6sf2 (transmembrane 6 superfamily member 2): Tm6sf2<tm1a(KOMP)Wtsi>/Tm6sf2<tm1a(KOMP)Wtsi> PMID:27013658; Tm6sf2<em1Yech>/Tm6sf2<em1Yech> PMID:26774178
- Angptl3 (angiopoietin-like 3): Angptl3<hypl>/Angptl3<hypl> PMID:11788823
- Nr0b2 (nuclear receptor subfamily 0, group B, member 2): Nr0b2<tm1.1Mjev>/Nr0b2<tm1.1Mjev> PMID:18820241
- Pah (phenylalanine hydroxylase): Pah<em1Skym>/Pah<em1Skym> PMID:33790381
- Pcsk9 (proprotein convertase subtilisin/kexin type 9): Pcsk9<tm1Jdh>/Pcsk9<tm1Jdh> PMID:15805190; Pcsk9<tm1.2Prat>/Pcsk9<tm1.2Prat> PMID:18666258; Pcsk9<m1Bms>/Pcsk9<m1Bms> PMID:23614904; 1 more
- Tars3 (threonyl-tRNA synthetase 3): Tars3<em1Smoc>/Tars3<em1Smoc> PMID:37059185
- Snx5 (sorting nexin 5): Snx5<tm1a(KOMP)Wtsi>/Snx5<tm1a(KOMP)Wtsi>
- Wrap53 (WD repeat containing, antisense to Trp53): Wrap53<tm1b(EUCOMM)Wtsi>/Wrap53<+>
- Kit (Kit proto-oncogene receptor tyrosine kinase): Kit<Mhdasco5>/Kit<Mhdasco5> PMID:17612398
- P2ry13 (purinergic receptor P2Y, G-protein coupled 13): P2ry13<tm1Dgen>/P2ry13<tm1Dgen> PMID:20817122
- Mta1 (metastasis associated 1): Mta1<tm1a(EUCOMM)Wtsi>/Mta1<tm1a(EUCOMM)Wtsi>
- Setd1a (SET domain containing 1A): Setd1a<tm1a(EUCOMM)Wtsi>/Setd1a<+>
- Dusp26 (dual specificity phosphatase 26): Dusp26<tm1a(KOMP)Wtsi>/Dusp26<tm1a(KOMP)Wtsi>
- Soat2 (sterol O-acyltransferase 2): Soat2<tm1Far>/Soat2<tm1Far> PMID:11100118
- Uts2 (urotensin 2): Uts2<tm1Ags>/Uts2<tm1Ags> PMID:21376094
- Brd7 (bromodomain containing 7): Brd7<tm2a(EUCOMM)Wtsi>/Brd7<+>
- Sptbn1 (spectrin beta, non-erythrocytic 1): Sptbn1<tm1a(EUCOMM)Wtsi>/Sptbn1<+>
- Prkar2b (protein kinase, cAMP dependent regulatory, type II beta): Prkar2b<tm1Gsm>/Prkar2b<tm1Gsm> PMID:11679434; Prkar2b<tm3Gsm>/Prkar2b<tm3Gsm> PMID:23569242
- Ghr (growth hormone receptor): Ghr<tm1Jjk>/Ghr<tm1Jjk> PMID:16174655
- Slc25a21 (solute carrier family 25 (mitochondrial oxodicarboxylate carrier), member 21): Slc25a21<tm1a(KOMP)Wtsi>/Slc25a21<tm1a(KOMP)Wtsi>
- Lpl (lipoprotein lipase): Lpl<tm1Bres>/Lpl<tm1Bres> PMID:8675619
- C1qtnf2 (C1q and tumor necrosis factor related protein 2): C1qtnf2<tm1Lex>/C1qtnf2<tm1Lex> PMID:31439668
- oed (edematous): oed/oed PMID:173621
- Sidt2 (SID1 transmembrane family, member 2): Sidt2<em1(IMPC)Wtsi>/Sidt2<em1(IMPC)Wtsi>
- Esco1 (establishment of sister chromatid cohesion N-acetyltransferase 1): Esco1<tm1(KOMP)Wtsi>/Esco1<tm1(KOMP)Wtsi>
- Akap9 (A kinase anchor protein 9): Akap9<tm1a(KOMP)Wtsi>/Akap9<+>; Akap9<tm1a(KOMP)Wtsi>/Akap9<+> PMID:24652767
- Sar1b (secretion associated Ras related GTPase 1B): Sar1b<tm1a(EUCOMM)Wtsi>/Sar1b<+>
- Miga2 (mitoguardin 2): Miga2<tm1a(KOMP)Wtsi>/Miga2<tm1a(KOMP)Wtsi>
- Cyb561 (cytochrome b-561): Cyb561<tm1a(EUCOMM)Wtsi>/Cyb561<tm1a(EUCOMM)Wtsi>
- Apoa1 (apolipoprotein A-I): Apoa1<tm1Bres>/Apoa1<tm1Bres> PMID:9186920
- Malrd1 (MAM and LDL receptor class A domain containing 1): Malrd1<C57BL/6ByJ>/Malrd1<C57BL/6ByJ> PMID:10744778
- Abca1 (ATP-binding cassette, sub-family A member 1): Abca1<tm1Jdm>/Abca1<tm1Jdm> PMID:10760292; Abca1<tm1Jdm>/Abca1<+> PMID:10760292
- Arhgap22 (Rho GTPase activating protein 22): Arhgap22<tm1a(KOMP)Wtsi>/Arhgap22<tm1a(KOMP)Wtsi>
- Actb (actin, beta): Actb<tm3.1(Sirt1)Npa>/Actb<+> PMID:17877786
- Ltbp1 (latent transforming growth factor beta binding protein 1): Ltbp1<tm1a(EUCOMM)Wtsi>/Ltbp1<tm1a(EUCOMM)Wtsi>
- Fmo5 (flavin containing monooxygenase 5): Fmo5<tm1Eshe>/Fmo5<tm1Eshe> PMID:26049045
- Abca8b (ATP-binding cassette, sub-family A member 8b): Abca8b<tm1a(EUCOMM)Wtsi>/Abca8b<tm1a(EUCOMM)Wtsi> PMID:28882873
- Adipor2 (adiponectin receptor 2): Adipor2<tm2Dgen>/Adipor2<tm2Dgen> PMID:17068142
- Sec16b (SEC16 homolog B, endoplasmic reticulum export factor): Sec16b<tm1a(KOMP)Wtsi>/Sec16b<tm1a(KOMP)Wtsi>
- St18 (suppression of tumorigenicity 18): St18<tm1a(KOMP)Wtsi>/St18<tm1a(KOMP)Wtsi>
- Fto (FTO alpha-ketoglutarate dependent dioxygenase): Fto<tm1a(EUCOMM)Wtsi>/Fto<tm1a(EUCOMM)Wtsi>
- Pex3 (peroxisomal biogenesis factor 3): Pex3<tm1a(EUCOMM)Wtsi>/Pex3<tm1a(EUCOMM)Wtsi>
- Optn (optineurin): Optn<tm1a(EUCOMM)Wtsi>/Optn<tm1a(EUCOMM)Wtsi>
- Stard4 (StAR related lipid transfer domain containing 4): Stard4<tm1.2Bres>/Stard4<tm1.2Bres> PMID:19965609
- mpc96H: mpc96H/mpc96H PMID:27534441
- Saa3 (serum amyloid A 3): Saa3<tm1(KOMP)Vlcg>/Saa3<tm1(KOMP)Vlcg> PMID:25251243; Saa3<tm1(KOMP)Vlcg>/Saa3<+> PMID:25251243
- Trmt10a (tRNA methyltransferase 10A): Trmt10a<tm1a(EUCOMM)Wtsi>/Trmt10a<tm1a(EUCOMM)Wtsi>
- Dbn1 (drebrin 1): Dbn1<tm1a(KOMP)Wtsi>/Dbn1<tm1a(KOMP)Wtsi>
- Nr2c2 (nuclear receptor subfamily 2, group C, member 2): Nr2c2<tm1Amj>/Nr2c2<tm1Amj> PMID:20864514
- Hif1an (hypoxia-inducible factor 1, alpha subunit inhibitor): Hif1an<tm1.2Rsjo>/Hif1an<tm1.2Rsjo> PMID:20399150
- Ccdc92 (coiled-coil domain containing 92): Ccdc92<tm1a(KOMP)Mbp>/Ccdc92<tm1a(KOMP)Mbp> PMID:36594018
- Hsd11b1 (hydroxysteroid 11-beta dehydrogenase 1): Hsd11b1<tm1Yko>/Hsd11b1<tm1Yko> PMID:15047607
- Fam234b (family with sequence similarity 234, member B): Fam234b<tm1a(EUCOMM)Wtsi>/Fam234b<tm1a(EUCOMM)Wtsi>
- Rnf130 (ring finger protein 130): Rnf130<tm1a(EUCOMM)Wtsi>/Rnf130<tm1a(EUCOMM)Wtsi> PMID:36876496
- Gt(ROSA)26Sor (gene trap ROSA 26, Philippe Soriano): Gt(ROSA)26Sor<tm1.1(CAG-Fto)Rdc>/Gt(ROSA)26Sor<tm1.1(CAG-Fto)Rdc> PMID:21076408; Gt(ROSA)26Sor<tm1.1(CAG-Fto)Rdc>/Gt(ROSA)26Sor<+> PMID:21076408

Phenotype: decreased circulating LDL cholesterol level
reduced amount in the blood of the lipoprotein:cholesterol complex that transports cholesterol out of the arteries and around the body, for use by various tissues in normal bodily functions
Identifier: MP:0000183
Synonyms: low circulating LDL cholesterol level; reduced circulating LDL cholesterol level
Parent terms: is a abnormal circulating LDL cholesterol level; is a decreased circulating cholesterol level
